Organism: Homo sapiens
Source: Harmonizome dataset GO Biological Process Annotations 2015
Set type: biological process

Genes (7):
- FAS (Fas cell surface death receptor)
- CAV1 (caveolin 1)
- PPARG (peroxisome proliferator activated receptor gamma)
- ATG7 (autophagy related 7)
- NOX1 (NADPH oxidase 1)
- EGR1 (early growth response 1)
- FOXO1 (forkhead box O1)

Gene set: cellular response to hyperoxia
Any process that results in a change in state or activity of a cell (in terms of movement, secretion, enzyme production, gene expression, etc.) as a result of a stimulus indicating increased oxygen tension. (Gene Ontology, GO_0071455)
Link: http://amigo.geneontology.org/amigo/term/GO:0071455
